Relations of Homo sapiens SLC25A29 in curated interaction databases, through Pathway Commons

SLC25A29 interacts with BSG (BioGRID) [PMID 33961781]; CST9L (BioGRID) [PMID 33961781]; FAM174A (BioGRID) [PMID 33961781]; FCGR3B (BioGRID) [PMID 33961781]; FFAR1 (BioGRID) [PMID 33961781]; GLMP (BioGRID) [PMID 33961781]; GPR182 (BioGRID) [PMID 33961781]; GPR45 (BioGRID) [PMID 33961781]; HLA-DMB (BioGRID) [PMID 33961781]; HLA-DRA (BioGRID) [PMID 33961781]; IRAK1 (IntAct/BioGRID) [PMID 32707033]; LRRC25 (BioGRID) [PMID 33961781]; MAGED2 (BioGRID) [PMID 33961781]; MFSD4A (BioGRID) [PMID 33961781]; MGARP (BioGRID) [PMID 33961781]; MICB (BioGRID) [PMID 33961781]; MTARC1 (IntAct/BioGRID) [PMID 27173435]; NAAA (BioGRID) [PMID 33961781]; NME3 (BioGRID) [PMID 33961781]; NPTN (BioGRID) [PMID 33961781]; PAM16 (IntAct/BioGRID) [PMID 27173435]; PCDHA12 (BioGRID) [PMID 33961781]; RAMP3 (BioGRID) [PMID 33961781]; TFB2M (IntAct/BioGRID) [PMID 27173435]; TMEM9 (BioGRID) [PMID 33961781].
SLC25A29 interacts with TNFSF8 (BioGRID) [PMID 33961781]; TRIM25 (BioGRID) [PMID 29117863]; YTHDC1 (BioGRID) [PMID 34048709].